Therapeutic Target Database, literature-reported target

Drugs by highest clinical status
Investigative: Sinefungin (inhibitor)

Function: Probable RNA methylase. Confers resistance to carbomycin and several other macrolides, lincomycin and vernamycin B, but not to all macrolide-lincosamide-streptogramin B antibiotics.
EC number: EC 2.1.1.-
Class: Methyltransferase
Synonyms: carB; RNA methyltransferase
Gene: Stre-myc carB
Target: Streptomyces RNA methyltransferase (Stre-myc carB)
